GFI1
Homo sapiens, Harmonizome dataset Pathway Commons Protein-Protein Interactions

growth factor independent 1 transcription repressor. This gene encodes a nuclear zinc finger protein that functions as a transcriptional repressor. This protein plays a role in diverse developmental contexts, including hematopoiesis and oncogenesis. It functions as part of a complex along with other cofactors to control histone modifications that lead to silencing of the target gene promoters. Mutations in this gene cause autosomal dominant severe congenital neutropenia, and also dominant nonimmune chronic idiopathic neutropenia of adults, which are heterogeneous hematopoietic disorders that cause predispositions to leukemias and infections. Multiple alternatively spliced variants, encoding the same protein, have been identified for this gene. [provided by RefSeq, Jul 2008] (NCBI Entrez Gene Database, 2672)

Link: http://www.ncbi.nlm.nih.gov/gene/2672
Set type: interacting protein
Association: protein-protein associations from low-throughput or high-throughput protein-protein interaction data
Measurement: association by data aggregation

Genes (21):
- ARIH2 (ariadne RBR E3 ubiquitin protein ligase 2)
- ATXN1 (ataxin 1)
- CHAF1A (chromatin assembly factor 1 subunit A)
- EHMT2 (euchromatic histone lysine methyltransferase 2)
- HDAC1 (histone deacetylase 1)
- HDAC2 (histone deacetylase 2)
- KDM1A (lysine demethylase 1A)
- PIAS2 (protein inhibitor of activated STAT 2)
- PIAS3 (protein inhibitor of activated STAT 3)
- PIAS4 (protein inhibitor of activated STAT 4)
- PICK1 (protein interacting with PRKCA 1)
- PRDM5 (PR/SET domain 5)
- RCOR1 (REST corepressor 1)
- RELA (RELA proto-oncogene, NF-kB subunit)
- RUNX1T1 (RUNX1 partner transcriptional co-repressor 1)
- SPI1 (Spi-1 proto-oncogene)
- TP53 (tumor protein p53)
- U2AF1L4 (U2 small nuclear RNA auxiliary factor 1 like 4)
- UBC (ubiquitin C)
- UBE2I (ubiquitin conjugating enzyme E2 I)
- ZBTB17 (zinc finger and BTB domain containing 17)
